Organism: Sus scrofa
Source: Gene Ontology annotations
Aspect: biological process
Evidence codes: IEA electronic annotation

Genes annotated directly (1):
- PRMT3 (protein arginine methyltransferase 3): involved in, IEA

GO term: negative regulation of retinoic acid biosynthetic process
Any process that stops, prevents or reduces the frequency, rate or extent of retinoic acid biosynthetic process.
Identifier: GO:1900053
Synonyms: down regulation of retinoic acid anabolic process; down-regulation of retinoic acid anabolic process; downregulation of retinoic acid anabolic process; inhibition of retinoic acid anabolic process; negative regulation of retinoic acid anabolic process
Parent terms: is a negative regulation of hormone metabolic process; is a negative regulation of isoprenoid metabolic process; is a negative regulation of vitamin metabolic process; is a negative regulation of lipid biosynthetic process; is a regulation of retinoic acid biosynthetic process
Regulates: negatively regulates retinoic acid biosynthetic process
